# SHC1 events in ERBB4 signaling

Organism: Homo sapiens
Source: Harmonizome dataset Reactome Pathways
Set type: pathway
Association: protein-pathway associations from curated pathways
Measurement: association by literature curation

Genes (28):
- BTC (betacellulin)
- CDK1 (cyclin dependent kinase 1)
- ERBB4 (erb-b2 receptor tyrosine kinase 4)
- EREG (epiregulin)
- GRB2 (growth factor receptor bound protein 2)
- HBEGF (heparin binding EGF like growth factor)
- HRAS (HRas proto-oncogene, GTPase)
- IL6 (interleukin 6)
- IL6R (interleukin 6 receptor)
- IL6ST (interleukin 6 cytokine family signal transducer)
- JAK1 (Janus kinase 1)
- JAK2 (Janus kinase 2)
- KRAS (KRas proto-oncogene, GTPase)
- MAP2K1 (mitogen-activated protein kinase kinase 1)
- MAP2K2 (mitogen-activated protein kinase kinase 2)
- MAPK1 (mitogen-activated protein kinase 1)
- MAPK3 (mitogen-activated protein kinase 3)
- NRAS (NRAS proto-oncogene, GTPase)
- NRG1 (neuregulin 1)
- NRG2 (neuregulin 2)
- NRG3 (neuregulin 3)
- NRG4 (neuregulin 4)
- PTPN11 (protein tyrosine phosphatase non-receptor type 11)
- RAF1 (Raf-1 proto-oncogene, serine/threonine kinase)
- SHC1 (SHC adaptor protein 1)
- SOS1 (SOS Ras/Rac guanine nucleotide exchange factor 1)
- TYK2 (tyrosine kinase 2)
- YWHAB (tyrosine 3-monooxygenase/tryptophan 5-monooxygenase activation protein beta)

Link: http://www.reactome.org/PathwayBrowser/#/R-HSA-1250347
